Organism: Caenorhabditis elegans
Source: WormEnrichr library Phenotypes WormBase 2018
Set type: genes associated with a phenotype

Genes (35):
- 21ur-14273 (ncRNA)
- acs-20 (long-chain-fatty-acid--CoA ligase)
- age-1 (Phosphatidylinositol 3-kinase age-1)
- bar-1 (Beta-catenin/armadillo-related protein 1)
- C13A2.8 (pseudo)
- cua-1 (P-type Cu(+) transporter)
- cyp-13A4 (Putative cytochrome P450 CYP13A4)
- daf-16 (Forkhead box protein O)
- daf-2 (Insulin-like receptor subunit beta;Protein kinase domain-containing protein;receptor protein-tyrosine kinase)
- daf-9 (3-ketosteroid oxygenase;Cytochrome P450)
- exc-14 (RING-type domain-containing protein)
- F53E2.2 (Actin-depolymerizing factor 1)
- hgap-2 (Ral GTPase-activating protein subunit alpha/beta N-terminal domain-containing protein;Rap-GAP domain-containing protein)
- hsf-1 (Heat shock transcription factor hsf-1)
- kat-1 (Acetyl-CoA acetyltransferase homolog, mitochondrial)
- mag-1 (Protein mago nashi homolog)
- nhr-8 (Nuclear hormone receptor family member nhr-8)
- pals-22 (Retrotrans_gag domain-containing protein)
- pals-25 (Protein containing ALS2cr12 (ALS2CR12) signature)
- pkc-1 (Protein kinase C;Protein kinase C-like 1B)
- pqn-96 (Prion-like-(Q/N-rich) domain-bearing protein 96)
- prdx-2 (Peroxiredoxin prdx-2)
- ptr-23 (SSD domain-containing protein)
- raga-1 (GTP-binding protein)
- rsks-1 (Ribosomal protein S6 kinase beta)
- sacm-1L (Phosphatidylinositol-3-phosphatase SAC1)
- shc-1 (SHC-transforming protein homolog 1)
- srd-42 (Serpentine Receptor, class D (Delta))
- tbc-7 (Rab-GAP TBC domain-containing protein;TLDc domain-containing protein)
- tlf-1 (TATA box-binding protein-like 1)
- top-1 (DNA topoisomerase 1)
- unc-60 (Actin-depolymerizing factor 2)
- vps-33.1 (Vacuolar protein sorting-associated protein 33A)
- wip-1 (WH2 domain-containing protein)
- wrn-1 (ATP-dependent helicase wrn-1)

Set: aging variant WBPhenotype:0001739
